Organism: Mus musculus
Source: Mouse Genome Informatics, Mammalian Phenotype annotations of single-gene genotypes

Genes whose perturbation gives this phenotype (59):
- Agpat1 (1-acylglycerol-3-phosphate O-acyltransferase 1): Agpat1<tm1Garg>/Agpat1<tm1Garg> PMID:28973305
- Arid1b (AT-rich interaction domain 1B): Arid1b<em1Hzhu>/Arid1b<+> PMID:28695822
- Cdo1 (cysteine dioxygenase 1, cytosolic): Cdo1<tm1.1Mhst>/Cdo1<tm1.1Mhst> PMID:21693692
- Col6a1 (collagen, type VI, alpha 1): Col6a1<tm1Sngi>/Col6a1<tm1Sngi> PMID:28043812
- Drd2 (dopamine receptor D2): Drd2<tm1Low>/Drd2<tm1Low> PMID:11897683
- Duox2 (dual oxidase 2): Duox2<thyd>/Duox2<thyd> PMID:17440044
- Ercc1 (excision repair cross-complementing rodent repair deficiency, complementation group 1): Ercc1<tm1Jhjh>/Ercc1<tm1Jhjh> PMID:17183314
- Esr1 (estrogen receptor 1 (alpha)): Esr1<tm1Ksk>/Esr1<tm1Ksk> PMID:10558910; Esr1<tm1.1Lja>/Esr1<tm1.1Mma> PMID:16234973
- Fgf21 (fibroblast growth factor 21): Fgf21<tm1Fdl>/Fgf21<tm1Fdl> PMID:22374976
- Foxl2 (forkhead box L2): Foxl2<tm1Gpil>/Foxl2<tm1Gpil> PMID:15056605
- Fto (FTO alpha-ketoglutarate dependent dioxygenase): Fto<tm1.3Pzg>/Fto<tm1.3Pzg> PMID:21103374; Fto<tm1.2Pzg>/Fto<tm1.2Pzg> PMID:21103374
- Galc (galactosylceramidase): Galc<twi>/Galc<twi> PMID:20441793
- Ggt1 (gamma-glutamyltransferase 1): Ggt1<tm1Zuk>/Ggt1<tm1Zuk> PMID:11089562
- Ghr (growth hormone receptor): Ghr<tm1Arge>/Ghr<tm1Arge> PMID:11133160; Ghr<tm1Mwat>/Ghr<tm1Mwat> PMID:15601831; Ghr<tm2Mwat>/Ghr<tm2Mwat> PMID:15601831; 4 more
- Ghrh (growth hormone releasing hormone): Ghrh<tm1Salv>/Ghrh<tm1Salv> PMID:15155578
- Ghrhr (growth hormone releasing hormone receptor): Ghrhr<lit>/Ghrhr<lit> PMID:15388648
- Ghsr (growth hormone secretagogue receptor): Ghsr<tm1Rgs>/Ghsr<tm1Rgs> PMID:15070777
- Gper1 (G protein-coupled estrogen receptor 1): Gper1<tm1.1Lmlf>/Gper1<tm1.1Lmlf> PMID:18845638
- Gulo (gulonolactone (L-) oxidase): Gulo<sfx>/Gulo<sfx> PMID:11062347
- Hnf1a (HNF1 homeobox A): Hnf1a<tm1.1Ylee>/Hnf1a<tm1.1Ylee> PMID:9566924
- Htr2c (5-hydroxytryptamine (serotonin) receptor 2C): Htr2c<tm1Knk>/Y PMID:19036977
- Igf1: Igf1<tm2Arge>/Igf1<tm2Arge> PMID:19033454; Igf1<tm2.1Arge>/Igf1<tm2.1Arge> PMID:19033454; Igf1<tm2Arge>/Igf1<tm2.1Arge> PMID:19033454; 1 more
- Itprid2 (ITPR interacting domain containing 2): Itprid2<tm1Sawa>/Itprid2<tm1Sawa> PMID:19156225
- Kdm3b (KDM3B lysine (K)-specific demethylase 3B): Kdm3b<tm1Jxu>/Kdm3b<tm1Jxu> PMID:25892958
- Lhx3 (LIM homeobox protein 3): Lhx3<tm1.1Sjr>/Lhx3<tm1.1Sjr> PMID:21149718
- m6.11.6Djba: m6.11.6Djba/m6.11.6Djba PMID:14499351
- Mark2 (MAP/microtubule affinity regulating kinase 2): Mark2<tm1Hpw>/Mark2<tm1Hpw> PMID:17372192
- Mbd5 (methyl-CpG binding domain protein 5): Mbd5<tm1.2Gxu>/Mbd5<tm1.2Gxu> PMID:23077600
- Mex3c (mex3 RNA binding family member C): Mex3c<Gt(DD0642)Wtsi>/Mex3c<Gt(DD0642)Wtsi> PMID:22357625
- Mtor (mechanistic target of rapamycin kinase): Mtor<tm1.1Clyn>/Mtor<+> PMID:20388826
- Ncoa3 (nuclear receptor coactivator 3): Ncoa3<tm1Rsd>/Ncoa3<tm1Rsd> PMID:11087842; Ncoa3<tm1Jxu>/Ncoa3<tm1Jxu> PMID:10823921; Ncoa3<tm2.2Jxu>/Ncoa3<tm2.2Jxu> PMID:18690289
- Npy6r (neuropeptide Y receptor Y6): Npy6r<tm1Hhzg>/Npy6r<tm1Hhzg> PMID:24411939
- Opa3 (optic atrophy 3): Opa3<m1Votr>/Opa3<m1Votr> PMID:22869679
- Pdia6 (protein disulfide isomerase associated 6): Pdia6<em1Btlr>/Pdia6<m1Btlr> PMID:31985756
- Pdyn (prodynorphin): Pdyn<tm1(cre)Czer>/Pdyn<tm1(cre)Czer> PMID:17456788
- Phf6 (PHD finger protein 6): Phf6<tm1.2Avo>/Y PMID:32994169
- Pmm2 (phosphomannomutase 2): Pmm2<tm1.1Jins>/Pmm2<tm2.1Jins> PMID:27053713
- Pnpla7 (patatin-like phospholipase domain containing 7): Pnpla7<tm1.2Murm>/Pnpla7<tm1.2Murm> PMID:36719796
- Ptprs (protein tyrosine phosphatase receptor type S): Ptprs<tm1Mtr>/Ptprs<tm1Mtr> PMID:10080191
- Rasgrf1 (RAS protein-specific guanine nucleotide-releasing factor 1): Rasgrf1<tm1Toc>/Rasgrf1<+> PMID:9603515
- Rims2 (regulating synaptic membrane exocytosis 2): Rims2<tm1Sse>/Rims2<tm1Sse> PMID:20674857
- Safb (scaffold attachment factor B): Safb<tm1So>/Safb<tm1So> PMID:15798188
- Sgta (small glutamine-rich tetratricopeptide repeat (TPR)-containing, alpha): Sgta<tm1.1Drmcr>/Sgta<tm1.1Drmcr> PMID:27358191; Sgta<tm1.1Drmcr>/Sgta<+> PMID:27358191
- Sirt6 (sirtuin 6): Sirt6<tm1Fwa>/Sirt6<tm1Fwa> PMID:16439206
- Slc13a1 (solute carrier family 13 (sodium/sulfate symporters), member 1): Slc13a1<tm1Mark>/Slc13a1<tm1Mark> PMID:14578452
- Slc39a14 (solute carrier family 39 (zinc transporter), member 14): Slc39a14<tm1Thir>/Slc39a14<tm1Thir> PMID:21445361
- Smpd3 (sphingomyelin phosphodiesterase 3, neutral): Smpd3<tm1Wst>/Smpd3<tm1Wst> PMID:15764706
- Snord116 (small nucleolar RNA, C/D box 116 cluster): Snord116<tm1.1Uta>/Snord116<+>
- Socs2 (suppressor of cytokine signaling 2): Socs2<tm1Wehi>/Socs2<tm1Wehi> PMID:22562833
- Spr (sepiapterin reductase): Spr<tm1Spo>/Spr<tm1Spo> PMID:16532389
- Stat5b (signal transducer and activator of transcription 5B): Stat5b<tm1Hwd>/Stat5b<tm1Hwd> PMID:9207075
- Suco (SUN domain containing ossification factor): Suco<Gt(KST050)Byg>/Suco<Gt(KST050)Byg> PMID:20440000
- Thra (thyroid hormone receptor alpha): Thra<tm2Ven>/Thra<tm2Ven> PMID:11731613; Thra<tm2Jas>/Thra<tm2Jas> PMID:17327419; Thra<tm2Ven>/Thra<+> PMID:11731613
- Thrb (thyroid hormone receptor beta): Thrb<tm1Olc>/Thrb<tm1Olc> PMID:17327419
- Tmem263 (transmembrane protein 263): Tmem263<em1Gww>/Tmem263<em1Gww> PMID:38241182
- Tph2 (tryptophan hydroxylase 2): Tph2<tm1Bdr>/Tph2<tm1Bdr> PMID:19520831
- Trp53 (transformation related protein 53): Trp53<tm1Ldo>/Trp53<+> PMID:17996864
- Tut4 (terminal uridylyl transferase 4): Tut4<Gt(RRR277)Byg>/Tut4<Gt(RRR277)Byg> PMID:23209448
- Zmpste24 (zinc metallopeptidase, STE24): Zmpste24<tm1Otin>/Zmpste24<tm1Otin> PMID:20805469

Phenotype: decreased circulating insulin-like growth factor I level
reduced blood concentration of this polypeptide hormone with growth-regulating, insulin-like, and mitogenic activities
Identifier: MP:0004701
Synonyms: reduced circulating insulin-like growth factor I level
Parent terms: is a abnormal circulating insulin-like growth factor I level; is a decreased circulating hormone level
